Structure: mitotic domain 1
Species: Drosophila melanogaster
Database: Alliance of Genome Resources curated wild-type expression
Description: The first mitotic domain to complete interphase 14 and enter mitosis, doing so approximately 70 minutes after the start of interphase 14. It is located dorsolaterally at the anterior the animal, and is bilaterally symmetric.
Identifier: FBbt:00000060
Synonyms: mitotic domain delta14-1
Parent terms: is a mitotic domain; part of stage 7 embryo; part of stage 8 embryo

Genes expressed here (3):
- His3: (gastrula stage, RNA in situ) PMID:11884612
- mod (modulo): (embryonic stage 8, immunohistochemistry) PMID:1425581; (embryonic stage 9, immunohistochemistry) PMID:1425581; 1 more
- stg (string): (embryonic stage 8, in situ reporter) PMID:10101114; (embryonic stage 6, in situ reporter) PMID:10101114; 4 more
